# enoyl-CoA hydratase activity

Organism: Mus musculus
Source: Gene Ontology annotations
Aspect: molecular function
Evidence codes: IBA biological aspect of ancestor; IDA direct assay; IEA electronic annotation; ISO sequence orthology; ISS sequence or structural similarity; TAS traceable author statement

Catalysis of the reaction: a 3-hydroxy-fatty acyl-CoA = a enoyl-CoA + H2O. This reaction usually occurs in the reverse direction, leading to the reduction of the double bound of enoyl-CoA in position 2 or 3. Specific reactions catalyzed include: a 4-saturated-(3S)-3-hydroxyacyl-CoA = a (3E)-enoyl-CoA + H2O and a (3S)-3-hydroxyacyl-CoA = a (2E)-enoyl-CoA + H2O.

Genes annotated directly (7):
- Auh (AU RNA binding protein/enoyl-coenzyme A hydratase): enables, IDA PMID:10072761; ISS; IBA; IEA; 1 more
- Echdc2 (enoyl Coenzyme A hydratase domain containing 2): enables, IBA; IEA
- Echdc3 (enoyl Coenzyme A hydratase domain containing 3): enables, ISS; ISO
- Echs1 (enoyl Coenzyme A hydratase, short chain, 1, mitochondrial): enables, IEA; ISS; ISO; ISO PMID:40714655
- Ehhadh (enoyl-Coenzyme A, hydratase/3-hydroxyacyl Coenzyme A dehydrogenase): enables, IEA; ISS; ISO
- Hadha (hydroxyacyl-CoA dehydrogenase trifunctional multienzyme complex subunit alpha): enables, TAS PMID:11390422; IEA; ISS; IBA; 1 more
- Hsd17b4 (hydroxysteroid (17-beta) dehydrogenase 4): enables, ISS; IEA; ISO

Further genes annotated to more specific terms (5):
- Hacd2 (3-hydroxyacyl-CoA dehydratase 2)
- Hacd1 (3-hydroxyacyl-CoA dehydratase 1)
- Cdyl (chromodomain protein, Y chromosome-like)
- Hacd3 (3-hydroxyacyl-CoA dehydratase 3)
- Hacd4 (3-hydroxyacyl-CoA dehydratase 4)

Identifier: GO:0004300
Synonyms: 3-hydroxy-fatty acyl-CoA dehydratase; 3-hydroxyacyl-CoA dehydratase; short-chain enoyl-CoA hydratase activity
Parent terms: is a hydro-lyase activity
Child terms with annotated genes: 3-hydroxyacyl-CoA dehydratase activity (9); 3-hydroxypropionyl-CoA dehydratase activity (1)
